Organism: Mus musculus
Source: MSigDB 2026.2.Mm, BioCarta pathways

Members (13):
Calm1, Calm3, Camk2a, Camk4, Esrra, Hdac5, Ppara, Ppargc1a, Ppp3ca, Ppp3cb, Ppp3cc, Slc2a4, Ywhah

Gene list: BIOCARTA_PGC1A_PATHWAY
Regulation of PGC-1a. Peroxisome proliferator-activated receptor gamma coactivator-1 alpha (PGC-1a) is a tissue-specific coactivator that enhances the activity of many nuclear receptors and coordinates transcriptional programs important for energy metabolism and energy homeostasis. Inappropriate increases in PGC-1a activity have been linked to a number of pathological conditions including heart failure and diabetes. PGC-1a is highly expressed in metabolically active tissues including brown fat, skeletal muscle and heart. PGC-1a has been implicated in mitochondrial biogenesis in the heart and increased mitochondrial respiration in brown fat. PGC-1a is a coactivator for many factors including, CBP, Scr-1, PPARa, GR (glucocorticoid receptor), THR (thyroid hormone receptor), several orphan receptors and MEF2. This pathway illustrates two of the cofactor regulatory factors MEF2 and PPARa) and an example orphan receptor feedback inhibition loop. Glut4 is used as an example of the downstream elements leading to changes in metabolism. Ichida et al discovered the ERRa repression of PGC-1a. Their results suggest a novel mechanism of transcriptional control wherein ERR-a can function as a specific molecular repressor of PGC-1a. This suggests that other co-activators might also have specific repressors, adding another layer of combinatorial complexity in transcriptional regulation. Czubryt et al identified PGC-1 a as a key target of the MEF2/HDAC regulatory pathway and demonstrated this pathway's importance in maintenance of cardiac mitochondrial function. The linking of MEF2/HDAC provides an potential explanation for the increase in mitochondrial number observed in response to CaMK signaling.
